Organism: Schizosaccharomyces pombe
Source: Gene Ontology annotations
Aspect: biological process
Evidence codes: IBA biological aspect of ancestor

Genes annotated directly (1):
- eca39 (branched chain amino acid aminotransferase Eca39): involved in, IBA

GO term: L-isoleucine catabolic process
The chemical reactions and pathways resulting in the breakdown of L-isoleucine.
Identifier: GO:0006550
Synonyms: isoleucine breakdown; isoleucine catabolism; isoleucine degradation
Parent terms: is a branched-chain amino acid catabolic process; is a proteinogenic amino acid catabolic process
